Galactosemia
Mus musculus, PathWhiz, Enrichment Map gene sets

Identifier: PW000200
Note: members projected from human orthologs

Genes (12):
B4galt1, Hk1, Lct, Pgm1, Gale, Galt, Glb1, Ugp2, Gaa, Gla, Akr1b1, G6pc1
